Transcription factor: ZNF699 (zinc finger protein 699)
Species: Homo sapiens
Database: TransmiR v3, ChIP-seq

Level 1: binding at a predicted promoter (1):
hsa-mir-12136
